protein localization to cilium
Mus musculus, Gene Ontology annotations

A process in which a protein is transported to, or maintained in, a location within a cilium.

Identifier: GO:0061512
Parent terms: is a protein localization to organelle
Child terms with annotated genes: protein localization to non-motile cilium (25); protein localization to motile cilium (7); protein localization to ciliary membrane (16); protein localization to ciliary inversin compartment (1); protein localization to ciliary transition zone (9)
Aspect: biological process
Evidence codes: IBA biological aspect of ancestor; IDA direct assay; IEA electronic annotation; IGI genetic interaction; IMP mutant phenotype; ISO sequence orthology; ISS sequence or structural similarity

Genes annotated directly (37):
- Drc4 (dynein regulatory complex subunit 4): involved in, IEA
- Dzip1 (DAZ interacting protein 1): acts upstream of or within, IDA PMID:27979967; IMP PMID:27979967
- Tub (TUB bipartite transcription factor): acts upstream of or within, IMP (has input Npy2r) PMID:28154160; IMP (has input Mchr1) PMID:28154160; IMP (has input Sstr3) PMID:28154160 | involved in, IBA
- Ttc21a (tetratricopeptide repeat domain 21A): involved in, IBA
- Ift20 (intraflagellar transport 20): acts upstream of or within, IMP PMID:21307337; ISO | involved in, IBA
- Tulp2 (TUB like protein 2): involved in, IBA
- Tbc1d32 (TBC1 domain family, member 32): acts upstream of or within, IMP PMID:20159594
- Bbs9 (Bardet-Biedl syndrome 9): involved in, IEA
- Dnaaf11 (dynein axonemal assembly factor 11): acts upstream of or within, IMP (occurs in tracheal epithelial cell; occurs in trachea; has input Dnah5; has input Dync1i2; has input Dnah9) PMID:27353389 | involved in, IEA
- Ift56 (intraflagellar transport 56): involved in, IMP PMID:28264835
- Wdr35 (WD repeat domain 35): involved in, IEA; ISO
- Bbs1 (Bardet-Biedl syndrome 1): acts upstream of or within, ISO PMID:22922713 | involved in, IBA; IEA
- Arf4 (ARF GTPase 4): acts upstream of or within, IMP (has input Pkhd1l1) PMID:24586199
- Ccdc39 (coiled-coil domain containing 39): acts upstream of or within, IMP (occurs in ependymal cell; occurs in brain; has output Drc4; has output Dnali1) PMID:29317443; IMP (occurs in respiratory tract epithelial cell; has output Drc4; has output Dnali1) PMID:29317443
- Dzip1l (DAZ interacting protein 1-like): acts upstream of or within, IMP (has input Smo) PMID:29487109; IMP (has input Gli2) PMID:29487109; IMP (has input Gli3) PMID:29487109
- Arl6 (ADP-ribosylation factor-like 6): acts upstream of or within, ISO | involved in, IBA; IEA
- Dync2h1 (dynein cytoplasmic 2 heavy chain 1): acts upstream of or within, IMP PMID:16229832
- Cep78 (centrosomal protein 78): involved in, IMP PMID:36756949
- Arl3 (ADP-ribosylation factor-like 3): involved in, IEA; ISO
- Tulp1 (TUB like protein 1): involved in, IBA
- Fam149b (family with sequence similarity 149, member B): involved in, ISS; IBA; IEA; ISO
- Bbs4 (Bardet-Biedl syndrome 4): involved in, IBA; IEA
- Ift140 (intraflagellar transport 140): acts upstream of or within, ISO | involved in, IEA; ISO
- Rab8a (RAB8A, member RAS oncogene family): involved in, IMP PMID:25860027
- Pde6d (phosphodiesterase 6D, cGMP-specific, rod, delta): involved in, IMP PMID:17496142; IMP (has input Rab28) PMID:30228185
- Tulp3 (TUB like protein 3): acts upstream of or within, IMP (has input polycystin complex) PMID:28154160; IMP (has input Pkd2) PMID:28154160; IMP (has input Pkhd1) PMID:28154160; IMP (has input Gpr161) PMID:28154160; 3 more | involved in, IMP PMID:31761534; IBA
- Fsip2 (fibrous sheath-interacting protein 2): acts upstream of or within positive effect, ISO | involved in, ISO
- Zfp423 (zinc finger protein 423): acts upstream of or within, IMP (has input Ift88) PMID:27727273; ISO (has input Smo) PMID:27727273; ISO (has input Ift88) PMID:27727273
- Ift122 (intraflagellar transport 122): acts upstream of or within, ISO | involved in, IMP PMID:21209331; ISS; IBA; IEA; 1 more
- Cdk20 (cyclin dependent kinase 20): acts upstream of or within, IMP (occurs in fibroblast; has input Smo) PMID:28817564; IMP (occurs in fibroblast; has input Gli2) PMID:28817564; IMP (occurs in fibroblast; has input Gli3) PMID:28817564; IMP (occurs in fibroblast; has input Sufu) PMID:28817564
- Ropn1 (ropporin, rhophilin associated protein 1): acts upstream of or within, IGI with Ropn1l (occurs in cultured cell; has input Akap3) PMID:23303679
- Rab11a (RAB11A, member RAS oncogene family): acts upstream of or within, ISO | involved in, ISS; IEA; ISO
- Ccdc40 (coiled-coil domain containing 40): involved in, IMP PMID:26387594
- Zmynd10 (zinc finger, MYND domain containing 10): acts upstream of or within, IMP (has input axonemal dynein complex) PMID:29916806
- Ttc21b (tetratricopeptide repeat domain 21B): involved in, IBA; IEA
- Rab11fip3 (RAB11 family interacting protein 3 (class II)): acts upstream of or within, IMP (occurs in kidney collecting duct cell; has input Rho) PMID:25673879 | involved in, ISS; IEA; ISO
- Asap1 (ArfGAP with SH3 domain, ankyrin repeat and PH domain1): involved in, ISS; ISO

Genes annotated directly: involved in, ISS; IEA; ISO (4):
- Atp6v1d (ATPase, H+ transporting, lysosomal V1 subunit D)
- Snx10 (sorting nexin 10)
- Ehd1 (EH-domain containing 1)
- Micall1 (microtubule associated monooxygenase, calponin and LIM domain containing -like 1)

Genes annotated directly: acts upstream of or within, ISO (5):
- Akt1 (Akt serine/threonine kinase 1)
- Csnk1d (casein kinase 1, delta)
- Lpar1 (lysophosphatidic acid receptor 1)
- Wdr19 (WD repeat domain 19)
- Wdr44 (WD repeat domain 44)

Further genes annotated to more specific terms (37):
- Gpr45 (G protein-coupled receptor 45)
- Cc2d2a (coiled-coil and C2 domain containing 2A)
- Arrb1 (arrestin, beta 1)
- Mapk15 (mitogen-activated protein kinase 15)
- Exoc7 (exocyst complex component 7)
- Rabep1 (rabaptin, RAB GTPase binding effector protein 1)
- Pcare (photoreceptor cilium actin regulator)
- Efcab7 (EF-hand calcium binding domain 7)
- Iqce (IQ motif containing E)
- Bbip1 (BBSome interacting protein 1)
- Zdhhc3 (zinc finger, DHHC domain containing 3)
- Arrb2 (arrestin, beta 2)
- Dtnbp1 (dystrobrevin binding protein 1)
- Tmem107 (transmembrane protein 107)
- Rpgr (retinitis pigmentosa GTPase regulator)
- Cfap53 (cilia and flagella associated protein 53)
- Bloc1s6 (biogenesis of lysosomal organelles complex-1, subunit 6, pallidin)
- Kif3a (kinesin family member 3A)
- Rom1 (rod outer segment membrane protein 1)
- Arl13a (ADP-ribosylation factor-like 13A)
- Nphp4 (nephronophthisis 4 (juvenile) homolog (human))
- Gfy (golgi-associated olfactory signaling regulator)
- Tctn2 (tectonic family member 2)
- Dnah11 (dynein, axonemal, heavy chain 11)
- Rab29 (RAB29, member RAS oncogene family)
- Ift80 (intraflagellar transport 80)
- Cplane1 (ciliogenesis and planar polarity effector 1)
- Spata7 (spermatogenesis associated 7)
- Gga1 (golgi associated, gamma adaptin ear containing, ARF binding protein 1)
- Odad4 (outer dynein arm complex subunit 4)
- Cc2d2b (coiled-coil and C2 domain containing 2B)
- Cfap58 (cilia and flagella associated protein 58)
- Trip11 (thyroid hormone receptor interactor 11)
- Exoc4 (exocyst complex component 4)
- Arl13b (ADP-ribosylation factor-like 13B)
- Invs (inversin)
- Tctn1 (tectonic family member 1)
